Gene list: CNPY3
Species: Homo sapiens
Database: Harmonizome dataset Pathway Commons Protein-Protein Interactions
Description: canopy FGF signaling regulator 3. PRAT4A is associated with the immature form of TLR4 (MIM 603030) and regulates its cell surface expression (Wakabayashi et al., 2006 [PubMed 16849487]).[supplied by OMIM, Mar 2008] (NCBI Entrez Gene Database, 10695)
Link: http://www.ncbi.nlm.nih.gov/gene/10695
Set type: interacting protein
Association: protein-protein associations from low-throughput or high-throughput protein-protein interaction data
Measurement: association by data aggregation

Genes (468):
ABR ACAP2 ACOT11 ACTN4 ADAM10 ADRM1 AGK AHNAK AIDA AKT1S1 ANKRD11 ANXA1 ANXA11 ANXA2 ANXA3 ANXA4 ANXA5 ANXA6 ANXA7 ANXA9 AP1G1 AP1M2 AP2A1 AP2B1 AP3D1
ARAP1 ARCN1 ARF1 ARF4 ARHGAP35 ARHGAP8 ARHGEF10L ARL1 ARL2 ARL6IP1 ARL8A ASAH1 ASPSCR1 ATG5 ATG7 ATM ATP6V0C ATP6V0D1 ATP6V1A ATP6V1B2 ATP6V1C1 ATP6V1C2 ATP6V1D ATP6V1E1 ATP6V1G1
ATP6V1H BAZ1A BAZ1B BCAP29 BCAP31 BCCIP BET1 BIN1 BLOC1S5 BLOC1S6 CAB39 CACYBP CADPS2 CALR CANX CASK CCDC50 CCND1 CDC42 CDC42BPB CDC5L CDIPT CDK1 CDK4 CDK5
CENPV CFL1 CHD3 CHD4 CHMP1A CHMP1B CHMP2A CHMP5 CHP1 CISD2 CKAP5 CLTA CLTC CNN2 COG3 COG4 COMMD3 COPB1 COPB2 COPE COPG1 COPZ1 CPNE1 CPNE3 CREB3
CSNK1A1 CSNK2A2 CTNNB1 CTNND1 DCTN2 DCTN3 DGKK DGKQ DIAPH1 DIDO1 DNM2 DNMBP DOCK1 DOCK5 DOCK6 DST DUSP3 DYNC1H1 DYNC1I2 DYNC1LI2 ECSIT EHD1 EHD4 EIF2B1 EIF2B2
EIF2B3 EIF2B4 EIF2B5 EIF2D ELMO3 EPB41L2 EPHA2 EPS8 EPS8L2 EPS8L3 ERGIC1 ERGIC3 ERLIN1 ERLIN2 EXOC1 EXOC2 EXOC3 EXOC4 EXOC5 EXOC6 EXOC7 EXOC8 FGD4 FLNB FLOT1
FNBP1L FRMPD3 GAA GBF1 GDI2 GIGYF2 GLYR1 GNA11 GNAI1 GNAI2 GNAI3 GNAS GNB1 GOLIM4 GOLPH3 GOPC GOSR1 GOSR2 GPRC5A GRB2 GRIPAP1 GSK3B HCFC1 HGS HLA-C
HOOK1 HSPA1B HTT ILKAP IPCEF1 IQGAP1 IQGAP2 IQGAP3 IST1 JAK1 KIF1A KIF20B KIF2A KIF4A KIF5B KIFC1 KLC1 KLC2 KLC4 LAMP1 LGMN LGR5 LIN7C LMO7 LRCH4
LRP10 MAD2L1 MAP2K3 MAP2K4 MAPK1 MAPK14 MAPK3 MAPK7 MAPK8 MAPK8IP3 MAPKAPK3 MAPRE1 MARK2 MCM2 MOSPD2 MTOR MVP MYH9 MYO7B MYOF NAPG NCAPG NIBAN2 NRAS NRBP1
NSF NSMCE3 NUDC NUP50 OSBP OSBPL10 PDCD4 PDCD6 PDCD6IP PDS5A PDS5B PGAM5 PHB1 PHB2 PIK3C2B PIK3R1 PIN1 PITPNA PITPNB PKN2 PLA2G4A PLA2G4B PLEC PLEK2 PLEKHA2
PLEKHA5 PLEKHA7 PLEKHF2 PLEKHG3 PLEKHH1 PLIN3 PLS1 PPM1A PPP1CA PPP1CB PPP1R7 PPP1R9B PPP2CA PPP4R3A PPP5C PRAF2 PRKAB1 PRKAG1 PRKAR2A PRKCD PRKDC PSEN1 PTK2 PTP4A1 PTPN1
RAB10 RAB11B RAB13 RAB14 RAB17 RAB18 RAB19 RAB1A RAB21 RAB23 RAB2A RAB33B RAB35 RAB3GAP1 RAB43 RAB5A RAB5B RAB5C RAB6A RAB7A RAB8A RAB9A RABAC1 RABEP1 RABL3
RABL6 RAC1 RACGAP1 RACK1 RALA RALB RAN RANBP1 RANBP17 RANGAP1 RAP1A RAP1GDS1 RAP2B RAPGEF4 RASL11A RBX1 RHEB RHOA RHOT1 RHOT2 RIF1 RIMS1 RINT1 RMND1 RPS6KA5
RRAS2 RSF1 RSU1 RTN3 SACM1L SAR1A SCAMP1 SCAMP2 SCAMP3 SCARB2 SCFD1 SCFD2 SCP2 SDF4 SEC22B SEC23A SEC31A SEC61A1 SEC61B SEL1L SEPTIN10 SEPTIN11 SEPTIN14 SEPTIN2 SEPTIN7
SEPTIN8 SEPTIN9 SFT2D3 SGK3 SHB SIGMAR1 SKP1 SLC25A33 SLC30A9 SMAD2 SMAD4 SMC1A SMC2 SMC3 SMC4 SNAP23 SNF8 SNPH SNX1 SNX12 SNX13 SNX14 SNX2 SNX3 SNX4
SNX5 SPECC1L SPTBN1 STAG1 STAM STAMBPL1 STARD10 STARD5 STAT1 STAT3 STEAP3 STOML2 STX12 STX16 STX17 STX18 STX3 STX4 STX5 STXBP2 STXBP3 SWAP70 SYK SYNE2 SYNJ2BP
TAGLN2 TAP1 TAP2 TBC1D4 TEC TFRC TJP1 TJP2 TLN1 TLN2 TM9SF1 TMED10 TNFAIP8 TOM1 TP53BP2 TPX2 TRAPPC3 TRAPPC4 TRIM24 TRIM28 TRRAP TXLNA TXLNG UCHL3 UHRF1
ULK3 UNC93B1 URGCP USE1 USH1C USP8 USP9X VAC14 VAMP3 VAMP7 VAMP8 VAPA VAPB VASP VAV2 VIPAS39 VPS16 VPS18 VPS25 VPS26A VPS28 VPS29 VPS33A VPS33B VPS35
VPS36 VPS37B VPS4A VPS4B VPS51 VTA1 VTI1A WASF2 WASHC2A WASL XPO4 XPO7 XPOT ZFPL1 ZFYVE1 ZW10 ZWILCH ZWINT
